Organism: Rattus norvegicus
Source: Gene Ontology annotations
Aspect: biological process
Evidence codes: IBA biological aspect of ancestor; IEA electronic annotation; IMP mutant phenotype; ISO sequence orthology; ISS sequence or structural similarity

Genes annotated directly (10):
- Arg1 (arginase 1): involved in, IMP PMID:20107769
- Fosl2 (FOS like 2, AP-1 transcription factor subunit): acts upstream of or within, ISO
- Rcn3 (reticulocalbin 3): involved in, ISS; IEA; ISO
- Serpinh1 (serpin family H member 1): acts upstream of or within, ISO
- Trappc8 (trafficking protein particle complex subunit 8): involved in, IEA; ISO
- Abcg2 (ATP binding cassette subfamily G member 2): acts upstream of or within, ISO
- Col1a1: involved in, IEA; ISO
- P3h3 (prolyl 3-hydroxylase 3): involved in, IEA; ISO
- P3h4 (prolyl 3-hydroxylase family member 4): involved in, ISS; IEA; ISO
- Tmem131 (transmembrane protein 131): involved in, IBA; IEA; ISO

Genes annotated directly: involved in, ISO (6):
- Adamts3 (ADAM metallopeptidase with thrombospondin type 1, motif 3)
- Col5a1
- Plod1 (procollagen-lysine, 2-oxoglutarate 5-dioxygenase 1)
- Plod2 (procollagen lysine, 2-oxoglutarate 5-dioxygenase 2)
- Plod3 (procollagen-lysine, 2-oxoglutarate 5-dioxygenase 3)
- Tram2 (translocation associated membrane protein 2)

GO term: collagen biosynthetic process
The chemical reactions and pathways resulting in the formation of collagen, any of a group of fibrous proteins of very high tensile strength that form the main component of connective tissue in animals. Collagen is highly enriched in glycine (some regions are 33% glycine) and proline, occurring predominantly as 3-hydroxyproline (about 20%).
Identifier: GO:0032964
Synonyms: collagen anabolism; collagen biosynthesis; collagen formation; collagen synthesis
Parent terms: is a biosynthetic process; is a collagen metabolic process
